Organism: Caenorhabditis elegans
Source: Gene Ontology annotations
Aspect: biological process
Evidence codes: IMP mutant phenotype

Genes annotated directly (1):
- rnp-1 (RNA-binding protein rnp-1): involved in, IMP PMID:25261697

GO term: oocyte fate commitment
The process in which the developmental fate of a cell becomes restricted such that it will develop into an oocyte.
Identifier: GO:0048600
Parent terms: is a developmental process involved in reproduction; is a cell fate commitment; part of oocyte differentiation
